GO term: intermediate filament polymerization
Species: Rattus norvegicus
Database: Gene Ontology annotations
Description: Assembly of intermediate filaments by the addition of component monomers to a filament. Polymerization of intermediate filament proteins results from interactions among several distinct binding sites on the constituent proteins. Nuclear lamin head-to-tail polymers arise from one such interaction. Deletion analysis localized the binding sites to the ends of the rod domain that are highly conserved among all intermediate filament proteins. Data indicate that one type of interaction in intermediate filament protein polymerization is the longitudinal binding of dimers via the conserved end segments of the coiled-coil rod domain.
Identifier: GO:0045107
Parent terms: is a intermediate filament polymerization or depolymerization; is a protein polymerization
Aspect: biological process
Evidence codes: IEA electronic annotation; ISO sequence orthology; ISS sequence or structural similarity

Genes annotated directly (2):
- Krt5 (keratin 5): involved in, ISS; IEA; ISO
- Nefl (neurofilament light chain): involved in, ISO
